microRNA set: ATP6V1C2
Species: Homo sapiens
Database: miEAA, NPInter mature

microRNAs (59):
- hsa-miR-1257
- hsa-miR-125a-3p
- hsa-miR-1268a
- hsa-miR-141-3p
- hsa-miR-16-2-3p
- hsa-miR-181c-3p
- hsa-miR-188-3p
- hsa-miR-1908-5p
- hsa-miR-191-3p
- hsa-miR-192-3p
- hsa-miR-195-3p
- hsa-miR-200a-3p
- hsa-miR-204-5p
- hsa-miR-205-3p
- hsa-miR-2052
- hsa-miR-211-5p
- hsa-miR-215-5p
- hsa-miR-219a-2-3p
- hsa-miR-3115
- hsa-miR-3148
- hsa-miR-3153
- hsa-miR-3160-3p
- hsa-miR-3185
- hsa-miR-3188
- hsa-miR-374b-3p
- hsa-miR-4266
- hsa-miR-4274
- hsa-miR-4276
- hsa-miR-4300
- hsa-miR-4311
- hsa-miR-432-3p
- hsa-miR-433-3p
- hsa-miR-449b-3p
- hsa-miR-485-3p
- hsa-miR-494-3p
- hsa-miR-511-5p
- hsa-miR-513c-5p
- hsa-miR-514b-3p
- hsa-miR-545-3p
- hsa-miR-551b-3p
- hsa-miR-569
- hsa-miR-570-3p
- hsa-miR-573
- hsa-miR-574-3p
- hsa-miR-579-3p
- hsa-miR-597-5p
- hsa-miR-620
- hsa-miR-623
- hsa-miR-627-5p
- hsa-miR-629-3p
- hsa-miR-630
- hsa-miR-640
- hsa-miR-663a
- hsa-miR-6884-5p
- hsa-miR-744-3p
- hsa-miR-759
- hsa-miR-762
- hsa-miR-873-5p
- hsa-miR-920
